Organism: Homo sapiens
Source: DSigDB
Evidence: ChEMBL activity

Targets (1):
- HIF1A (hypoxia inducible factor 1 subunit alpha): Potency 63.1 nM

Compound: Vincristine sulfate
